# premeiotic DNA replication

Organism: Mus musculus
Source: Gene Ontology annotations
Aspect: biological process
Evidence codes: NAS non-traceable author statement

The replication of DNA that precedes meiotic cell division.

Genes annotated directly (6):
- Mcm7 (minichromosome maintenance complex component 7): involved in, NAS PMID:30069701
- Mcm4 (minichromosome maintenance complex component 4): involved in, NAS PMID:30069701
- Mcm6 (minichromosome maintenance complex component 6): involved in, NAS PMID:30069701
- Mcm2 (minichromosome maintenance complex component 2): involved in, NAS PMID:30069701
- Mcm5 (minichromosome maintenance complex component 5): involved in, NAS PMID:30069701
- Mcm3 (minichromosome maintenance complex component 3): involved in, NAS PMID:30069701

Complexes and other annotated entities (1):
- MCM complex: involved in, NAS PMID:30069701

Identifier: GO:0006279
Synonyms: DNA replication involved in S phase involved in meiotic cell cycle; DNA replication involved in S-phase involved in meiotic cell cycle; meiotic cell cycle DNA replication; meiotic nuclear cell cycle DNA replication; nuclear cell cycle DNA replication involved in meiotic cell cycle
Parent terms: is a nuclear DNA replication; is a meiotic cell cycle process
